Organism: Homo sapiens
Source: Enrichr library Rummagene kinases
Set type: gene sets mined from supplementary tables of open-access papers
Resource: https://rummagene.com/

Genes (145):
- IQGAP2 (IQ motif containing GTPase activating protein 2)
- ANXA5 (annexin A5)
- COLEC12 (collectin subfamily member 12)
- ARHGAP26 (Rho GTPase activating protein 26)
- SPATA6 (spermatogenesis associated 6)
- OGFRL1 (opioid growth factor receptor like 1)
- PCSK6 (proprotein convertase subtilisin/kexin type 6)
- ZMAT1 (zinc finger matrin-type 1)
- HTR4 (5-hydroxytryptamine receptor 4)
- ENOX2 (ecto-NOX disulfide-thiol exchanger 2)
- THBS4 (thrombospondin 4)
- TLR5 (toll like receptor 5)
- ANKRD28 (ankyrin repeat domain 28)
- NPPB (natriuretic peptide B)
- IRS2 (insulin receptor substrate 2)
- CCND3 (cyclin D3)
- ROR1 (ROR family WNT receptor 1)
- SPINK13 (serine peptidase inhibitor Kazal type 13)
- CARMIL1 (capping protein regulator and myosin 1 linker 1)
- AGMO (alkylglycerol monooxygenase)
- USP54 (ubiquitin specific peptidase 54)
- PLXDC2 (plexin domain containing 2)
- MTUS1 (microtubule associated scaffold protein 1)
- AKT3 (AKT serine/threonine kinase 3)
- CHST7 (carbohydrate sulfotransferase 7)
- F2R (coagulation factor II thrombin receptor)
- PLXNA2 (plexin A2)
- IL1RAPL1 (interleukin 1 receptor accessory protein like 1)
- HSD17B4 (hydroxysteroid 17-beta dehydrogenase 4)
- GSDME (gasdermin E)
- RPS6KA2 (ribosomal protein S6 kinase A2)
- SSX2IP (SSX family member 2 interacting protein)
- TGFB2 (transforming growth factor beta 2)
- CCDC68 (coiled-coil domain containing 68)
- FGD4 (FYVE, RhoGEF and PH domain containing 4)
- ZNF438 (zinc finger protein 438)
- MOB3B (MOB kinase activator 3B)
- NHSL1 (NHS like 1)
- MED13L (mediator complex subunit 13L)
- RASAL2 (RAS protein activator like 2)
- PRPS1 (phosphoribosyl pyrophosphate synthetase 1)
- ITGB8 (integrin subunit beta 8)
- SHROOM3 (shroom family member 3)
- SPRED2 (sprouty related EVH1 domain containing 2)
- SLC9A7 (solute carrier family 9 member A7)
- HMGCLL1 (3-hydroxy-3-methylglutaryl-CoA lyase like 1)
- LAMA2 (laminin subunit alpha 2)
- CTTNBP2 (cortactin binding protein 2)
- ATOSA (atos homolog A)
- JUND (JunD proto-oncogene, AP-1 transcription factor subunit)
- CRPPA (CDP-L-ribitol pyrophosphorylase A)
- GPBAR1 (G protein-coupled bile acid receptor 1)
- FBXO42 (F-box protein 42)
- SHOC1 (shortage in chiasmata 1)
- ADAMTS5 (ADAM metallopeptidase with thrombospondin type 1 motif 5)
- FOXS1 (forkhead box S1)
- FOXO1 (forkhead box O1)
- TPD52L1 (TPD52 like 1)
- DOCK9 (dedicator of cytokinesis 9)
- PDZD2 (PDZ domain containing 2)
- OSBPL9 (oxysterol binding protein like 9)
- MICAL2 (microtubule associated monooxygenase, calponin and LIM domain containing 2)
- FOXO3 (forkhead box O3)
- EGFR (epidermal growth factor receptor)
- CLMN (calmin)
- HEY1 (hes related family bHLH transcription factor with YRPW motif 1)
- CERS6 (ceramide synthase 6)
- P2RY1 (purinergic receptor P2Y1)
- RAI2 (retinoic acid induced 2)
- ARHGAP10 (Rho GTPase activating protein 10)
- TXNIP (thioredoxin interacting protein)
- DYNC1I1 (dynein cytoplasmic 1 intermediate chain 1)
- SYNPO2 (synaptopodin 2)
- PI16 (peptidase inhibitor 16)
- IP6K2 (inositol hexakisphosphate kinase 2)
- DDX59 (DEAD-box helicase 59)
- RFX2 (regulatory factor X2)
- REPS1 (RALBP1 associated Eps domain containing 1)
- CTDSPL (CTD small phosphatase like)
- GLRX (glutaredoxin)
- AFAP1L2 (actin filament associated protein 1 like 2)
- PPM1B (protein phosphatase, Mg2+/Mn2+ dependent 1B)
- FGF14 (fibroblast growth factor 14)
- MAMDC2 (MAM domain containing 2)
- DOCK5 (dedicator of cytokinesis 5)
- USP53 (ubiquitin specific peptidase 53)
- FNIP2 (folliculin interacting protein 2)
- NUBPL (NUBP iron-sulfur cluster assembly factor, mitochondrial)
- SORCS1 (sortilin related VPS10 domain containing receptor 1)
- WDR72 (WD repeat domain 72)
- SPRED1 (sprouty related EVH1 domain containing 1)
- RGCC (regulator of cell cycle)
- LAMB1 (laminin subunit beta 1)
- ARL15 (ARF like GTPase 15)
- SESN3 (sestrin 3)
- PTPN9 (protein tyrosine phosphatase non-receptor type 9)
- AFF3 (ALF transcription elongation factor 3)
- PREX2 (phosphatidylinositol-3,4,5-trisphosphate dependent Rac exchange factor 2)
- TMEM132C (transmembrane protein 132C)
- KIF13B (kinesin family member 13B)
- APBB2 (amyloid beta precursor protein binding family B member 2)
- TSC22D3 (TSC22 domain family member 3)
- ATP10D (ATPase phospholipid transporting 10D (putative))
- ZBTB16 (zinc finger and BTB domain containing 16)
- RHOBTB3 (Rho related BTB domain containing 3)
- PLEKHH2 (pleckstrin homology, MyTH4 and FERM domain containing H2)
- PTPDC1 (protein tyrosine phosphatase domain containing 1)
- SCN7A (sodium voltage-gated channel alpha subunit 7)
- KALRN (kalirin RhoGEF kinase)
- FKBP5 (FKBP prolyl isomerase 5)
- WNK3 (WNK lysine deficient protein kinase 3)
- PTPRT (protein tyrosine phosphatase receptor type T)
- NOX4 (NADPH oxidase 4)
- PPP1CB (protein phosphatase 1 catalytic subunit beta)
- PKN2 (protein kinase N2)
- STK17B (serine/threonine kinase 17b)
- NFATC2 (nuclear factor of activated T cells 2)
- BMP5 (bone morphogenetic protein 5)
- FAM117B (family with sequence similarity 117 member B)
- APPL2 (adaptor protein, phosphotyrosine interacting with PH domain and leucine zipper 2)
- HS6ST2 (heparan sulfate 6-O-sulfotransferase 2)
- ATP10A (ATPase phospholipid transporting 10A (putative))
- MAP2 (microtubule associated protein 2)
- RPS6KA5 (ribosomal protein S6 kinase A5)
- COL8A1 (collagen type VIII alpha 1 chain)
- PHF6 (PHD finger protein 6)
- PEAK1 (pseudopodium enriched atypical kinase 1)
- TFDP2 (transcription factor Dp-2)
- TENM4 (teneurin transmembrane protein 4)
- RNF115 (ring finger protein 115)
- CBR4 (carbonyl reductase 4)
- ICA1L (islet cell autoantigen 1 like)
- RFTN2 (raftlin family member 2)
- FAM13A (family with sequence similarity 13 member A)
- MFAP5 (microfibril associated protein 5)
- CCN2 (cellular communication network factor 2)
- SMOC1 (SPARC related modular calcium binding 1)
- PTPN13 (protein tyrosine phosphatase non-receptor type 13)
- ELF1 (E74 like ETS transcription factor 1)
- ACSL1 (acyl-CoA synthetase long chain family member 1)
- FMNL2 (formin like 2)
- MAP1B (microtubule associated protein 1B)
- PRR16 (proline rich 16)
- TMEM204 (transmembrane protein 204)
- SAMHD1 (SAM and HD domain containing deoxynucleoside triphosphate triphosphohydrolase 1)

Gene set: PMC9528698-NIHMS1835045-supplement-Supp Table 21 4.xlsx-TTN control-Gene TTN
Study: PMC9528698
